Organism: Xenopus tropicalis
Source: Alliance of Genome Resources disease annotations
Evidence codes: IEA electronic annotation

Associated genes (3):
- robo1 (roundabout guidance receptor 1): implicated via orthology, IEA based on ROBO1 (Hsa)
- il6 (interleukin 6): implicated via orthology, IEA based on IL6 (Hsa)
- bcl2 (B-cell CLL/lymphoma 2): implicated via orthology, IEA based on BCL2 (Hsa)

Disease: plasmacytoma
Any discrete, presumably solitary, mass of neoplastic PLASMA CELLS either in BONE MARROW or various extramedullary sites.
Identifier: DOID:3721
Synonyms: Plasma Cell Tumor; Plasma Cell Tumors; Plasmacytomas; Plasmocytoma; Plasmocytomas; solitary myeloma
Parent terms: is a lymphoproliferative syndrome; is a plasma cell neoplasm
